YH13
Homo sapiens, Harmonizome dataset DepMap CRISPR Gene Dependency

Glioblastoma cell line (Cancer Dependency Map)

Link: https://depmap.org/portal/cell_line/ACH-000469
Set type: cell line
Association: gene-cell line associations by sensitivity of cell line to gene knockdown
Measurement: relative cell proliferation

Genes (418):
SLC6A3, MALT1, CCAR2, SLC6A19, DECR1, CNTROB, COL10A1, ATRAID, SLC37A3, ZNFX1, EXO1, OR5V1, MET, BCL10, MSL3, RBFOX2, CARD10, NFIX, MMD, PNPLA6, PSMD10, SNX29, E2F7, DIPK2A, TULP4,
NDUFS6, TRIO, TERT, OR8H2, B3GALT6, TUBB2A, ARMH3, CABP1, GPRC5D, BBS7, MAPRE3, ARHGDIA, GLIS3, MYCT1, JAML, OR5P3, KIF2A, IKBKB, C1QB, TPRG1L, SPEN, ZMYND19, GOLGA1, WFDC2, TAB2,
ACSS2, DNAJB13, GYG1, ABI1, CNKSR3, EDC3, SMOX, TGFBR2, CLIP4, SMDT1, SAR1A, CLIC6, TM2D1, AUP1, SLC12A7, TGFBR1, SPINK13, RD3, AP1B1, TMEM256, KIF15, ZSCAN20, C1QC, MYL1, IFNA4,
SLC35G6, HS2ST1, RPS6KA3, METTL8, IDI2, CCDC127, CPD, C20orf96, PAPLN, IFNL3, MSL2, TRPC7, SMPDL3B, ARHGAP1, GRIN1, FGF12, SPTBN5, EPN3, GRID2IP, NRN1L, GLCCI1, CPT1C, DLGAP5, IFNA7, ADCY9,
GAB1, MMEL1, FAM86B2, TM2D2, OR4F6, ARL1, AP1M1, SLC6A18, SEC23A, ZNF157, ANO10, STX3, CLINT1, ERI1, WASF2, FRMD4A, RILPL1, ELF2, EML3, SPRR4, FICD, NRG4, ZNF284, MS4A3, ERMAP,
CDYL2, PAK2, AP1G1, YDJC, SAMD3, RSU1, TRIP10, GDF6, LRP3, ATP2C1, RAPGEF1, FAM193A, ZFPL1, DUSP19, MAP4, MAPRE1, MAP2K7, FGFR1, IRF2, SEC31B, LRRC45, CHAD, CYFIP1, GZMM, CERT1,
HOXC9, ABHD8, ERICH6B, ACSM4, GRIA2, RHD, CDHR2, A4GALT, SSUH2, CA13, KIF3A, FUNDC2, RBP2, CHRNA3, GNL1, PREPL, AGBL4, LONRF2, STRN4, CSRNP2, MAP3K7, STAP1, FMOD, VAPA, KHDC4,
GPR65, ORC2, UGT1A3, NPEPL1, CEMIP2, CTRL, FOXC2, B3GAT3, CALHM2, NKX1-2, PTH1R, OR8B2, IRX4, TRIM5, EOLA2, SPANXN1, PROX2, SOCS3, ACSL4, ZDHHC5, RETREG1, MTG1, JUN, ELAVL1, DAW1,
RAB35, WIPI2, TMEM25, SURF4, CNOT7, GGNBP2, AKAP3, FGFR1OP2, HOXC12, CCDC170, SLC35F3, ARPC5, UNC80, SET, SNX24, PARN, ITGA5, FURIN, RGS9, PERP, MRC2, GAP43, METTL2A, PIAS3, MTTP,
ELOVL1, SIK2, UQCC6, NEK1, FOXK1, UFSP2, RNF14, UBD, CDH20, TPBGL, GNB2, UBALD1, KLF11, CLPTM1L, SRRD, NMNAT2, ZCCHC10, EFCC1, TXNDC15, SETD7, DEFB131A, INVS, DRC4, MTERF4, MARCHF10,
PDHA2, EXTL3, TM2D3, FGFRL1, TRIB2, CCDC169, STUB1, MMP15, STKLD1, LMNA, TNNC2, ZFX, H1-4, TRAF6, GTSE1, MARCHF6, INSYN1, FZR1, RNF114, USP17L10, RAB1A, TAAR8, APOBEC3A, USP20, ARK2N,
THRAP3, TRAPPC13, NAA60, EXT2, MAGI2, BCAR3, KIAA1586, BMP8B, UBALD2, MSL1, GGA1, KCNJ15, LRTM2, KPNA4, CLSTN2, ACADM, CYB5R1, OR4C12, HS6ST2, OR6B3, KIF2C, SNX15, SP140, RBBP8NL, KRTCAP3,
HSP90AA1, TCL1B, SLC35B2, PCIF1, C3orf38, NNMT, PTK6, RB1CC1, HECTD1, PTPRU, ATP5MJ, BTBD10, MRAP2, SLC13A5, VCL, SSTR5, GRM8, SCN5A, AGBL3, GSTZ1, CNIH4, SPSB2, BPGM, TMPO, PPP2R5C,
KRT76, QRICH1, RNF115, MOG, USP17L13, LPAR1, RGS20, DSCC1, PER3, UBE2G2, MIDN, ATP6V0A2, PI4KB, CERS2, DCAKD, UBE2A, LZTS2, ZNF512B, ZNF506, CDC42EP2, CILP, SEPHS1, PTPN1, GSG1L, SRARP,
RBBP7, SUV39H2, C1orf122, RAD52, PUM1, FNDC3B, VLDLR, INIP, ADGRG1, SLC2A13, MGAT1, FBXO9, ERCC6L, ARHGAP27, FCRL6, SCCPDH, OR14I1, ZNF213, CDH11, PKN2, OR2B2, MARK2, C2orf80, TEAD3, PWWP2A,
MBOAT7, CDC25B, GPS2, OPALIN, PRKRIP1, OR8K5, MAMLD1, ZBED8L, PSG6, CDS2, PCDHGA12, CTAGE1, SWI5, LRRN4CL, ILK, HSD11B2, KRTAP10-5, LARGE2, WNT7B, BLTP2, E2F3, DCUN1D2, UBE2J2, SRSF4, GGA2,
PRSS55, CEP85L, EIF5B, ZFP91, PCDHB6, HMOX2, AP4M1, LHX4, FAM228A, BTG1, ZFP36L1, CIMIP7, NECAB2, ARID1A, SNAI2, CP, TMPRSS2, RNF111
